SCARF1 (Homo sapiens): relations recorded in MSigDB transcription factor motif sets

SCARF1 has its expression controlled by MAZ; NKX2-1; PAX4; SP1.